Gene signatures from one study
Organism: Homo sapiens
Source: MSigDB 2026.2.Hs, chemical and genetic perturbations
Publication: Stoner GD et al., PMID 18676871

Our recent study identified 2,261 dysregulated genes in the esophagi of rats that received a 1-week exposure to the carcinogen N-nitrosomethylbenzylamine (NMBA). We further reported that 1,323 of these genes were positively modulated to near-normal levels of expression in NMBA-treated animals that consumed dietary phenylethyl isothiocyanate (PEITC), a constituent of cruciferous vegetables. Herein, we report our results with companion animals that were fed a diet containing 5% freeze-dried black raspberries (BRB) instead of PEITC. We found that 462 of the 2,261 NMBA-dysregulated genes in rat esophagus were restored to near-normal levels of expression by BRB. Further, we have identified 53 NMBA-dysregulated genes that are positively modulated by both PEITC and BRB. These 53 common genes include genes involved in phase I and II metabolism, oxidative damage, and oncogenes and tumor suppressor genes that regulate apoptosis, cell cycling, and angiogenesis. Because both PEITC and BRB maintain near-normal levels of expression of these 53 genes, their dysregulation during the early phase of NMBA-induced esophageal cancer may be especially important in the genesis of the disease.

STONER_ESOPHAGEAL_CARCINOGENESIS_DN
Genes down-regulated in esophagus by the carcinogen NMBA and brought back to normal by a diet with PEITC or black raspberries. Source: Table 2: NMBA vs control < 0. Study organism: Rattus norvegicus.
7 genes: GATD3, HMMR, PALLD, RABIF, RBBP6, SRRM1, UBE3D

STONER_ESOPHAGEAL_CARCINOGENESIS_UP
Genes up-regulated in esophagus by the carcinogen NMBA and brought back to normal by a diet with PEITC or black raspberries. Source: Table 2: NMBA vs control  > 0. Study organism: Rattus norvegicus.
37 genes: PVR, RLIM, KRT20, TTC1, PCSK9, PSMA6, UBXN4, CRK, CASD1, TMED2, DDX5, TXNL1, BLOC1S4, RAB1A, USO1, FTSJ3, ATP6V0E1, ADAMTS6, GOLGA7, TGFA, PCLAF, USP14, RRAGB, GPN2, MAP2K3, BUB1, SH2D2A, PLS3, CTTN, ACP1, PPP1R15A, AP3S1, SEPTIN7, BPIFB2, VMA22, PDCD10, DNASE1L2
